GO term: terminal web assembly
Species: Homo sapiens
Database: Gene Ontology annotations
Description: The aggregation, arrangement and bonding together of a set of components to form a terminal web.
Identifier: GO:1902896
Synonyms: terminal web formation
Parent terms: is a cortical actin cytoskeleton organization; is a membraneless organelle assembly
Aspect: biological process
Evidence codes: IEA electronic annotation

Genes annotated directly (2):
- VIL1 (villin 1): involved in, IEA
- EZR (ezrin): involved in, IEA
